Set: abnormal immature b cell morphology
Species: Mus musculus (genes given as human orthologs)
Database: Harmonizome dataset MPO Gene-Phenotype Associations
Description: any structural anomaly of the cells of the B lymphocyte lineage that have undergone VDJ rearrangement of the heavy chain and V-J rearrangement of the light chain; these cells express IgM on the cell surface but have not yet been selected for self-reactivity (Mammalian Phenotype Ontology, MP_0005022)
Link: http://www.informatics.jax.org/searches/Phat.cgi?id=MP:0005022
Set type: phenotype
Association: gene-phenotype associations from phenotyping studies of knockout mice
Measurement: association by various assays depending on phenotype

Genes (101):
ABL1, AKAP13, AR, ARID3A, ATM, ATP11C, BACH2, BCL2, BCL2L11, BCL3, BIRC3, BLNK, BMAL1, BMF, BST1, BTK, CARD11, CBFA2T3, CD22, CD36, CD69, CD72, CD74, CD79A, CD79B,
COMMD3-BMI1, CREBBP, CXCR4, CYCS, CYLD, DCLRE1C, DEF6, DLK1, EPS15, ERG, ESR1, EWSR1, FAS, FLI1, FLT3LG, FNIP1, GNRH1, GON4L, HAX1, HSD17B11, IGHM, IGKC, IKZF1, IL2RG, IL7R,
IRF8, JAK3, KAT6A, KLHL6, LTA, LYN, MDM2, MS4A1, MSI2, MTOR, MTSS1, NFKB2, NFKBIA, NPY1R, PAX5, PIK3R1, PLCG2, POU2AF1, PRKCD, PRKDC, PTPN2, PTPN22, PTPRC, RAD50, RAG1,
RAG2, RNF8, SERPINI2, SH2D1A, SH3BP2, SOX4, SPIB, SPNS2, SPPL2A, ST6GAL1, SYK, TCF12, TCF3, TDP2, TNFRSF11B, TNFRSF13B, TNFRSF13C, TNFSF11, TNFSF13B, TRAF2, TRAF3IP2, TRAF6, TWSG1, VAV1, XRCC6,
ZBTB1
